response to desipramine
Homo sapiens, Gene Ontology annotations

Any process that results in a change in state or activity of a cell or an organism (in terms of movement, secretion, enzyme production, gene expression, etc.) as a result of a desipramine stimulus.

Identifier: GO:1904307
Parent terms: is a response to nitrogen compound
Aspect: biological process
Evidence codes: IEA electronic annotation

Genes annotated directly (1):
- SNCA (synuclein alpha): involved in, IEA
